Organism: Homo sapiens
Source: ChEA3 tissue library, brain
Content: genes co-expressed with the factor in samples of this tissue

Co-expressed genes (299):
KPNA5 MAN1A2 CCDC186 MAP9 SULT1B1 DST CCDC88A GOLGB1 GCC2 TBC1D8B KIF3A NEDD4 VPS13C AP000769.1 ROCK2 ANKRD12 ZNF483 PCDH9 GRIA2 ANKRD36BP2 MYCBP2 LRP1B PPFIA2 MYO9A PCLO
PLCB1 ERC2 PPP1R12A BLOC1S6 DNAJB14 SCN1A RIMS2 ADGRB3 UBE3A DMD NEMF ADAMTSL3 CCDC144A RYR2 TMEM45A FAM228B ATP2B1 KIAA1328 DLG2 KIF21A KCNMA1 TTLL7 FBXW7 RAD50 MAP2
ANKRD36 ANK2 ATP9B AHI1 ITSN2 CREG2 GPR155 HTR2A SYNE1 SAMD12 ARAP2 SCN2A ERICH3 TMEM212 FUT9 RPAP2 PURA CEP126 FMN1 PAK3 LRRC7 TTN CDKL5 PEAK1 GRIN2B
BTBD8 TAOK1 VPS13A NRXN1 ANKRD36B ANKRD36C NBEA SLC8A1 OXR1 ASTN2 GRIA3 MYO5A FAM241A AKAP11 NTRK3 FRK HERC1 HOMER1 GUCY1A2 KCTD16 AKT3 CAMSAP2 ANK3 UBR3 NEGR1
PPP1R9A RB1CC1 CCDC91 RP11-556G22.1 UNC80 GABRB1 SLC4A10 BDP1 SMARCA2 STXBP5L ARHGAP5 GABRA2 YIPF4 NCOA7 HTR1F CFAP54 DMXL2 SPTBN1 GNA13 SLC16A7 PJA2 NALCN ARHGAP20 MIPOL1 MACF1
GRM5 GXYLT1P3 PEG3 LMBRD2 TNIK MDGA2 DGKI PCDH7 RGPD6 TMEM132B ARHGEF12 RALGAPA1 GRIN2A SCN8A CLIP1 STXBP5 SHISA9 NFAT5 SEPTIN7 CACNB4 ATXN1 ZNF638 FSIP2 WDPCP MRTFB
DLG1 BLTP1 SFT2D2 PCM1 CCDC7 GABRA4 RABGAP1L ZNF106 TMOD2 ANKRD20A3P APC KRT222 NF1 CSMD3 ATRNL1 HOOK3 RIMS1 SLC7A14 MAP3K5 CSRNP3 LYST DPY19L2P1 KCNH5 SLC38A6 C4orf50
NRSN1 FRMPD4 ADAM32 EPHA6 PPP3CA RYR3 CD47 PEX5L CCDC144BP WDR17 ANKRD20A1 UQCRB KCNV1 DCLK1 CEP290 VPS13B RTN4 SRPK2 JAK2 TAOK3 UHMK1 HACD4 GLRA3 FTO LRRK2
SDCCAG8 XAF1 SMG1P1 RP11-47I22.4 ANKS1B CADM2 SGIP1 REPS2 SLK ODF2L CPEB3 ITPR2 ABCA5 CHD9 MIGA1 PIK3R1 ZC3H6 MEF2C TULP4 RGS7BP EML2 CPLANE1 HCN1 ERBB4 PDE4DIP
ACSL3 CCPG1 NAV3 CEP350 DNAJC10 ARHGAP21 NDUFA5 HECW2 CYSLTR1 CFLAR FAM169A RAPGEF2 SLC39A10 SYT16 NCKAP1 PTPRT STEAP2 VPS13D GABRB2 BRAF KALRN LRFN5 NOPCHAP1 SYT1 FLRT2
PIK3C3 WDFY3 DRC11 SECISBP2L SOD2 MCTP1 MATR3 DNAH7 LSAMP PUS7L ATP13A4 LMO7 NECAB1 AAK1 MORC4 RELCH RLIM KCNB1 UNC13C CCDC144CP LRRTM2 RPL39P29 BMPR2 EPS15 DDX6
SPP2 JMJD1C KCNE4 CALM1 PPM1K ARFGEF3 LONRF2 FAM135B OPA1 CHL1 ZNF37BP PGM5P2 EXOC6B DOK6 PRKCB RIF1 CLIP4 HIVEP2 OTOGL UGGT2 CDH9 C5orf63 MAP7D2 DOCK4

Transcription factor: EEA1 (early endosome antigen 1)
